GO term: negative regulation of skeletal muscle tissue growth
Species: Homo sapiens
Database: Gene Ontology annotations
Description: Any process that stops, prevents, or reduces the frequency, rate or extent of skeletal muscle growth.
Identifier: GO:0048632
Synonyms: down regulation of skeletal muscle growth; down-regulation of skeletal muscle growth; downregulation of skeletal muscle growth
Parent terms: is a regulation of skeletal muscle tissue growth; is a negative regulation of developmental growth
Regulates: negatively regulates skeletal muscle tissue growth
Aspect: biological process
Evidence codes: IEA electronic annotation; IMP mutant phenotype

Genes annotated directly (1):
- MSTN (myostatin): involved in, IMP PMID:15215484; IEA
